Gene list: C2orf56
Species: Homo sapiens
Database: Enrichr library BioPlex 2017
Set type: proteins that physically interact with the named protein or belong to its complex
Resource: http://bioplex.hms.harvard.edu/

Genes (24):
MRPL21, RASL10B, ALX3, OTC, MRM3, COX7A2, RPUSD3, FNTB, ARL13A, BPNT1, ST3GAL5, USP48, NDUFS7, METTL2A, OXLD1, OXCT2, NPPA, TRIM44, RD3, ZNF517, PRAMEF17, FOXRED1, YBEY, NDUFA10
